Organism: Homo sapiens
Source: Gene Ontology annotations
Aspect: biological process
Evidence codes: IDA direct assay

Genes annotated directly (2):
- NMT1 (N-myristoyltransferase 1): involved in, IDA PMID:25255805
- NMT2 (N-myristoyltransferase 2): involved in, IDA PMID:25255805

GO term: N-terminal peptidyl-glycine N-myristoylation
The myristoylation of the N-terminal glycine of proteins to form the derivative N-myristoyl-glycine.
Identifier: GO:0018008
Synonyms: N-terminal peptidyl-glycine N-myristylation
Parent terms: is a N-terminal protein myristoylation; is a peptidyl-glycine modification
